Organism: Homo sapiens
Source: Enrichr library DisGeNET
Set type: genes associated with a disease
Resource: https://www.disgenet.org

Genes (53):
ACTR1A, AHSA1, AIMP2, ANGPTL1, APOBEC2, ARFRP1, ATF6, CD83, CRK, CSF2, CXCL8, EIF4G1, ERN1, FUT2, GRAP2, HSPA8, IFNA1, IFNA13, IL22, IL4, JUN, MAP2K7, MAPK1, MAPK14, MAPK3,
MAPK8, MAVS, MIR142, MMRN1, MT-CO1, MT-CO2, MYD88, NLRP3, NR2F2, NUP155, PITX2, POLDIP2, PRSS57, PTGS1, PTGS2, RNF19A, SH2D3C, SMAD3, SPP1, STAT1, STIM1, TLR2, TLR3, TLR4, TLR7,
TLR8, TP53, ZC3H7B

Gene list: Rotavirus Infections
